Organism: Mus musculus
Source: miEAA, GO Annotations indirect mature

microRNAs (2):
mmu-miR-30e-5p, mmu-miR-34b-5p

microRNA set: negative regulation of protein tyrosine phosphatase activity (GO:1903614)
